acquired thrombocytopenia
Saccharomyces cerevisiae S288C, Alliance of Genome Resources disease annotations

Identifier: DOID:11126
Synonyms: secondary thrombocytopenia
Parent terms: is a thrombocytopenia
Evidence codes: IEA electronic annotation

Associated genes (2):
- GLT1 (glutamate synthase (NADH)): implicated via orthology, IEA based on DPYD (Hsa)
- YCF1 (ATP-binding cassette glutathione S-conjugate transporter YCF1): implicated via orthology, IEA based on ABCC2 (Hsa)
